Organism: Homo sapiens
Source: ChEA3 tissue library, all tissues
Content: genes co-expressed with the factor in samples of this tissue

Co-expressed genes (300):
MARCHF8, DMTN, FECH, EPB42, SLC25A37, IFIT1B, NR3C2, CATSPER4, FBXO7, SNCA, RIOK3, TCP11L2, MICAL2, MARF1, EPB41, HBM, TENT5C, CPEB4, TRIM10, KAT2B, TSPO2, DCAF12, BNIP3L, HBD, LYST,
NATD1, FGF14, MKRN1, CRYBA2, TRIM58, RNF149, RIPOR2, NRSN2, SPTA1, SORL1, ADIPOR1, FOXO3, BPGM, RNF11, ERMAP, LRRK2, AOAH, CR1, MEGF9, RGS2, PLPPR2, GYPA, RNF10, ANKRD34C, AHSP,
ANK1, SSH2, CDKN2D, OSBP2, GCA, SYNJ1, OPN4, MOB1B, GYPC, SPTB, UBE2H, ATP6V1B2, ITM2B, YOD1, PREPL, UCN3, TMCC2, NPPC, GLT1D1, N4BP2L2, R3HDM4, USP15, GABARAPL1, FYB1, MAP3K2,
SMCHD1, TLR8, DNAJC6, TBCEL, RBM38, EIF4E1B, KDM7A, HBA1, TRANK1, ZNF597, MXI1, TMEM154, STRADB, HEMGN, SERINC1, PCGF5, DOCK8, PLXNC1, TRBJ1-2, IL17RA, RP3-454G6.2, WNK1, SNX18, PPM1A, PLCL2,
WSCD2, HBB, REC114, MTMR3, PJA2, KIAA0513, ZER1, PTPRC, BACH1, CCR3, CTD-2126E3.5, ERO1B, TMOD1, WEE2, PPP3R1, MXD1, RGS4, LPIN2, TREML2, LHX4, CLEC4E, NEUROD1, MTMR7, GMIP, RASSF2,
OGFRL1, PPP2R5B, RESF1, TRAK2, SMAP2, RP1-253B10.1, SLC15A4, PDE8B, WDR26, BTG4, TLR1, ZAR1, DUX4L28, PHOSPHO1, NLRP12, PDZK1IP1, C4orf50, KIAA0232, SLC12A6, TMEM131L, OPTN, GCLM, FOXO4, SHOC1, YPEL5,
ATP6AP2, BCL2L1, VPS41, P2RY13, OOEP, CTSS, MYO1F, VPS13C, DDX60L, NCF2, NCF1B, MNDA, ARRB2, UNC13C, GUCA1C, GLT8D2, KRT8P30, SLC22A15, EHD3, FHDC1, RICTOR, SOX6, IQSEC1, FGL2, CADPS,
UBR2, RAP1GAP2, OOSP1, EBLN1, NCOA4, TNFRSF10C, FPR2, PTPRJ, OOSP2, SUSD4, EIF4E3, AC013264.1, ZNF840P, GRIA2, YPEL4, TNR, BCL2L10, ANKRD44, SCGN, NIBAN1, CLOCK, OR2W3, ZNF25, NPTN, SIK3,
DSPP, ALAS2, YPEL3, AGTPBP1, ZNF182, IDS, BICRAL, STXBP1, SCG3, DPPA3, PCSK1, CCPG1, CBX7, TLR4, HMGCLL1, GOLGA5P1, KPNA7, FPR1, TUBB8P7, APBB1, CPE, TRIM77, LILRB3, LILRA1, RP11-295P9.13,
GPRASP1, C18orf32, AP000769.1, PAK6, TMED6, FAM228A, CHST15, AMPD2, KLF13, GDF9, SNX10, CDA, CNBD1, RASGRP4, KLF3, FRY, CALM1, STK4, MORC3, NLRP1, MBNL3, THEMIS2, VCPIP1, FGR, REPS2,
EVI2B, VNN2, RTN3, LYN, SIRPB1, C11orf40, CTBS, NLRP9, CFP, RTN1, MEFV, TLR2, TECPR2, WDR91, GGA2, GVINP1, FBXL5, LILRA6, ATM, PCBP3, ACTL8, CREBRF, NLRC4, NFAM1, SNAP91,
DYNC1I1, SEC22B, PFKFB2, AC006994.1, CYSTM1, NDRG4, PSTPIP1, WIPF1, RPL7AP64, ARHGAP26, USP3, RIN2, ANKH, CPPED1, LRRC37A13P, GLULP5, ADGRE3, TSPAN7, FAM220A, SARAF, ALAD, CFAP58, CRLF3, CPQ, RP11-141C7.3

Transcription factor: JAZF1 (JAZF zinc finger 1)
